Organism: Caenorhabditis elegans
Source: WormEnrichr library GO Biological Process AutoRIF Predicted zscore
Set type: genes predicted for the term from their co-expression with genes already linked to it

Genes (200):
dgtr-1, smc-6, zwl-1, nos-1, F31F6.3, ZK616.5, gla-3, parp-1, zyg-11, pole-1, C27D9.1, mut-7, xpc-1, F31F6.1, clk-2, sel-5, zif-1, Y43E12A.3, tdc-1, mex-5, cpg-1, mask-1, cpg-4, H05L14.2, gld-4,
R119.1, rict-1, picc-1, pqn-59, gon-14, maco-1, T13F2.6, T11G6.5, athp-1, R04D3.3, aka-1, K12D12.5, R06C7.2, rad-54.L, npp-14, cey-2, chs-1, memi-3, C50F2.2, K11H3.4, mip-2, D1044.6, ntl-2.2, rga-3, klp-19,
puf-5, egg-2, rde-3, ZK688.5, mre-11, msh-6, M01F1.8, nemp-1, rtel-1, bath-19, lin-36, F55A12.5, sep-1, egg-3, Y53F4B.9, F45F2.10, wee-1.3, F41H10.3, glp-1, maph-1.2, daz-1, him-1, nefr-1, cgh-1, memi-1,
T12C9.7, set-14, K11H3.8, acs-13, hpo-40, C06A1.4, B0511.12, F54E12.2, ent-5, rnp-8, puf-6, snpc-1.2, usp-48, K09E3.7, F55A11.7, perm-1, zyg-9, C32D5.10, spe-39, C16C8.12, ztf-20, C50B6.3, lotr-1, C27C12.3, icp-1,
wago-1, hrde-1, sup-17, xnd-1, F19B10.5, W06B4.1, ztf-1, pid-5, Y56A3A.16, dna-2, Y65A5A.2, oma-2, unc-71, marc-3, sumv-1, dog-1, usip-1, wdr-5.3, ints-2, C50E3.5, gyg-2, F23D12.2, smc-4, par-3, C01F1.6,
Y57A10A.31, puf-3, T24D1.3, sur-2, ptc-1, nfx-1, puf-8, kin-4, rmh-1, plk-1, mel-28, rskn-1, rcor-1, npp-9, ZK809.5, egg-4, F20G4.2, ani-2, cpb-3, gsox-1, srgp-1, daf-18, wdr-20, puf-11, gfat-2,
cbd-1, T19B4.5, num-1, R07B7.2, rme-2, ptr-2, rsa-2, egg-1, ztf-8, duo-1, lat-1, Y73B3A.1, F54D11.3, mip-1, F26G1.1, K09D9.12, memi-2, xpf-1, cdc-48.1, nos-3, sqv-5, cdt-2, puf-10, mex-6, samp-1,
ima-2, hcp-1, gld-3, orc-1, oops-1, rev-3, abi-1, pold-1, puf-7, deps-1, egg-5, egg-6, gls-1, mex-1, pup-2, scc-1, ced-3, npp-7, F31F6.2, lin-45, glh-2, pgap-1, let-99, mrp-4, H04D03.2

Gene list: reproductive system development (GO:0061458)
